Disease: autosomal dominant nonsyndromic deafness 56
Species: Danio rerio
Database: Alliance of Genome Resources disease annotations
Description: An autosomal dominant nonsyndromic deafness that has material basis in mutation in the TNC gene on chromosome 9q33.
Identifier: DOID:0110581
Synonyms: autosomal dominant deafness 56; AUTOSOMAL DOMINANT NONSYNDROMIC HEARING LOSS 56; DFNA56
Parent terms: is a autosomal dominant nonsyndromic deafness
Evidence codes: IEA electronic annotation

Associated genes (2):
- tnca (tenascin Ca): implicated via orthology, IEA based on TNC (Hsa)
- tncb (tenascin Cb): implicated via orthology, IEA based on TNC (Hsa)
